# American Cutaneous Leishmaniasis

Organism: Homo sapiens
Source: Harmonizome dataset DisGeNET Gene-Disease Associations
Set type: disease
Association: gene-disease associations curated from genetic association studies
Measurement: genetic association by data aggregation from genome-wide association and other genetic association studies

Genes (18):
- TNF (tumor necrosis factor)
- LMLN (leishmanolysin like peptidase)
- CXCL8 (C-X-C motif chemokine ligand 8)
- CTLA4 (cytotoxic T-lymphocyte associated protein 4)
- HLA-DRB1 (major histocompatibility complex, class II, DR beta 1)
- LTA (lymphotoxin alpha)
- CCR5 (C-C motif chemokine receptor 5)
- HLA-C (major histocompatibility complex, class I, C)
- HLA-B (major histocompatibility complex, class I, B)
- MMP1 (matrix metallopeptidase 1)
- IL10 (interleukin 10)
- FLI1 (Fli-1 proto-oncogene, ETS transcription factor)
- HLA-A (major histocompatibility complex, class I, A)
- FST (follistatin)
- IFNG (interferon gamma)
- B3GAT1 (beta-1,3-glucuronyltransferase 1)
- RBM45 (RNA binding motif protein 45)
- IL6 (interleukin 6)

Link: https://www.disgenet.org/browser/0/1/0/C3495436
